Organism: Mus musculus
Source: TFLink, small-scale evidence

Targets (1):
- Trp53 (transformation related protein 53): inferred by curator [TRRUST]; PMID 11278372, 29087512

Transcription factor: Taf9 (TATA-box binding protein associated factor 9)
